Set: IMD4
Species: Saccharomyces cerevisiae
Database: YeastEnrichr library PPI Hubs BioGRID 2018
Set type: interaction partners of the named gene

Genes (73):
- AIM4 (Aim4p)
- AIR1 (TRAMP complex RNA-binding subunit)
- BFR1 (Bfr1p)
- BRE5 (Bre5p)
- BRX1 (ribosome biogenesis protein BRX1)
- BUD32 (serine/threonine protein kinase BUD32)
- CDC12 (septin CDC12)
- CDC33 (translation initiation factor eIF4E)
- COX18 (membrane insertase COX18)
- CRM1 (exportin CRM1)
- DHH1 (DExD/H-box ATP-dependent RNA helicase DHH1)
- DSN1 (MIND complex subunit DSN1)
- ELA1 (elongin A)
- GIS2 (mRNA-binding translational activator GIS2)
- GSH1 (glutamate--cysteine ligase)
- HHF1 (histone H4)
- HHF2 (histone H4)
- IMD2 (IMP dehydrogenase IMD2)
- IMD3 (IMP dehydrogenase IMD3)
- IMD4 (IMP dehydrogenase IMD4)
- IPP1 (inorganic diphosphatase IPP1)
- KRI1 (Kri1p)
- LSM1 (Lsm1p)
- MAG1 (DNA-3-methyladenine glycosylase II)
- MAG2 (RING-type E3 ubiquitin transferase MAG2)
- MMS22 (Mms22p)
- MYO4 (myosin 4)
- NAB2 (mRNA-binding protein NAB2)
- NAF1 (RNA-binding snoRNP assembly protein)
- NKP2 (Nkp2p)
- PAB1 (polyadenylate-binding protein)
- PAP2 (non-canonical poly(A) polymerase PAP2)
- PAT1 (deadenylation-dependent mRNA-decapping factor PAT1)
- PDE2 (3',5'-cyclic-nucleotide phosphodiesterase PDE2)
- PHO4 (phosphate-sensing transcription factor PHO4)
- POL30 (proliferating cell nuclear antigen)
- PRP19 (E3 ubiquitin-protein ligase PRP19)
- PRP43 (DEAH-box ATP-dependent RNA helicase PRP43)
- PUF2 (Puf2p)
- PUS7 (pseudouridine synthase PUS7)
- RIE1 (Rie1p)
- RNA14 (cleavage polyadenylation factor subunit RNA14)
- RPB11 (DNA-directed RNA polymerase II core subunit RPB11)
- RPL16A (60S ribosomal protein uL13 RPL16A)
- RPL1A (60S ribosomal protein uL1 RPL1A)
- RPL23B (60S ribosomal protein uL14 RPL23B)
- RPL7B (60S ribosomal protein uL30 RPL7B)
- RPN11 (proteasome regulatory particle lid subunit RPN11)
- RPS25B (40S ribosomal protein eS25 RPS25B)
- RPS4A (40S ribosomal protein eS4 RPS4A)
- RPS8A (40S ribosomal protein eS8 RPS8A)
- RVB1 (RuvB family ATP-dependent DNA helicase pontin)
- SBP1 (Sbp1p)
- SCP160 (Scp160p)
- SGV1 (cyclin-dependent serine/threonine protein kinase SGV1)
- SHE2 (She2p)
- SKI2 (SKI complex RNA helicase subunit SKI2)
- SMC6 (DNA repair protein SMC6)
- SNF1 (AMP-activated serine/threonine-protein kinase catalytic subunit SNF1)
- SPT5 (transcription elongation factor SPT5)
- SSB2 (Hsp70 family ATPase SSB2)
- TDH1 (glyceraldehyde-3-phosphate dehydrogenase (phosphorylating) TDH1)
- TDH2 (glyceraldehyde-3-phosphate dehydrogenase (phosphorylating) TDH2)
- TMA108 (Tma108p)
- TMA46 (translation machinery-associated protein TMA46)
- TOM1 (E3 ubiquitin-protein ligase TOM1)
- UBP10 (ubiquitin-specific protease UBP10)
- UBP3 (mRNA-binding ubiquitin-specific protease UBP3)
- URN1 (Urn1p)
- VAM6 (Vam6p)
- XRN1 (chromatin-binding exonuclease XRN1)
- YGR237C (uncharacterized protein)
- YRA1 (RNA-binding protein YRA1)
